altered Wnt signaling, canonical pathway
Homo sapiens, Rat Genome Database Pathway Ontology annotations

A canonical Wnt signaling pathway that deviates from what its normal course should be. Mutations in core components of the canonical pathway have been implicated in several types of cancer as well as diseases other than cancer.

Identifier: PW:0000599
Parent terms: is a Wnt signaling, canonical pathway; is a altered Wnt signaling pathway
Evidence codes: IMP mutant phenotype; ISO sequence orthology; TAS traceable author statement

Genes annotated directly (8):
- APC (APC regulator of Wnt signaling pathway): TAS PMID:18432252
- AXIN1 (axin 1): TAS PMID:18432252
- AXIN2 (axin 2): TAS PMID:18432252
- CTNNB1 (catenin beta 1): TAS PMID:18432252; TAS PMID:19078924
- LRP5 (LDL receptor related protein 5): TAS PMID:18432252
- MAP3K1 (mitogen-activated protein kinase kinase kinase 1): ISO PMID:20128690
- TCF7L2 (transcription factor 7 like 2): IMP PMID:18772397
- WNT9A (Wnt family member 9A): IMP PMID:18772397
